protein localization to cytoplasmic stress granule
Homo sapiens, Gene Ontology annotations

A process in which a protein is transported to, or maintained in, a location within a cytoplasmic stress granule.

Identifier: GO:1903608
Synonyms: protein localisation in cytoplasmic stress granule; protein localisation to cytoplasmic stress granule; protein localization in cytoplasmic stress granule
Parent terms: is a protein localization to organelle
Aspect: biological process
Evidence codes: IDA direct assay; IMP mutant phenotype

Genes annotated directly (8):
- DHX9 (DExH-box helicase 9): involved in, IMP PMID:24965446
- TIA1 (TIA1 cytotoxic granule associated RNA binding protein): involved in, IMP PMID:24965446
- YBX1 (Y-box binding protein 1): involved in, IMP PMID:24965446
- DDX1 (DEAD-box helicase 1): involved in, IMP PMID:24965446
- DDX3X (DEAD-box helicase 3 X-linked): involved in, IMP PMID:24965446
- SSB (small RNA binding exonuclease protection factor La): involved in, IDA PMID:24965446
- PAK1 (p21 (RAC1) activated kinase 1): involved in, IDA PMID:20417602
- DCP1A (decapping mRNA 1A): involved in, IMP PMID:24965446
